Organism: Drosophila melanogaster
Source: FlyBase gene groups

Members (2):
- Bgb (Big brother)
- Bro (Brother)

Gene group: Core binding factor beta (CBFB)
Identifier: FBgg0000768
Parent terms: subgroup of Core binding factor (CBF)
